type 5 metabotropic glutamate receptor binding
Mus musculus, Gene Ontology annotations

Binding to a type 5 metabotropic glutamate receptor.

Identifier: GO:0031802
Parent terms: is a G protein-coupled glutamate receptor binding
Aspect: molecular function
Evidence codes: IEA electronic annotation; IPI physical interaction; ISO sequence orthology

Genes annotated directly (6):
- Homer1 (homer scaffolding protein 1): enables, ISO
- Prnp (prion protein): enables, IPI with Grm5 (occurs in brain) PMID:24012003; ISO; IEA
- Adora2a (adenosine A2a receptor): enables, ISO; IEA
- Dnm3 (dynamin 3): enables, ISO
- Fyn (Fyn proto-oncogene, Src family tyrosine kinase): enables, ISO; IEA
- Necab2 (N-terminal EF-hand calcium binding protein 2): enables, IEA; ISO
